Organism: Rattus norvegicus
Source: Rat Genome Database disease ontology annotations
Evidence codes: ISO sequence orthology

Genes annotated directly (5):
- Il17a (interleukin 17A): ISO PMID:24614654
- Il18 (interleukin 18): treatment, ISO PMID:21536791
- Il33 (interleukin 33): ISO PMID:23892028 | treatment, ISO PMID:23892028
- Ripk3 (receptor-interacting serine-threonine kinase 3): ameliorates, ISO PMID:27524612
- Serpinf1 (serpin family F member 1): severity, ISO PMID:25515118

Further genes annotated to more specific terms (1):
- Asip (agouti signaling protein)

Disease: Staphylococcal Skin Infections
Infections to the skin caused by bacteria of the genus STAPHYLOCOCCUS.
Identifier: DOID:9005966
Synonyms: Skin Staphylococcal Disease; Skin Staphylococcal Diseases; Skin Staphylococcal Infection
Parent terms: is a Bacterial Skin Diseases; is a Staphylococcal Infections
Child terms with annotated genes: Furunculosis (1)
